Charcot-Marie-Tooth disease type 2D
Homo sapiens, GenCC gene-disease validity submissions

Identifier: MONDO:0011091

Genes (1):
- GARS1 (glycyl-tRNA synthetase 1): definitive (autosomal dominant, ClinGen) PMID:8541851 PMID:8872480; strong (autosomal dominant, Labcorp Genetics (formerly Invitae)) PMID:15358725 PMID:16769947; supportive (autosomal dominant, Orphanet) PMID:20301462; strong (autosomal dominant, PanelApp Australia) PMID:12690580 PMID:16982418
